# intestinal volvulus

Organism: Homo sapiens
Source: Rat Genome Database disease ontology annotations
Evidence codes: IAGP association of genotype and phenotype

An intestinal obstruction characterized by abnormal rotation of the intestines.

Genes annotated directly (7):
- KCNT1 (potassium sodium-activated channel subfamily T member 1): IAGP from ClinVar PMID:25741868
- FGFR2 (fibroblast growth factor receptor 2): IAGP PMID:27481450
- MBD5 (methyl-CpG binding domain protein 5): IAGP from ClinVar PMID:25741868
- PIGQ (phosphatidylinositol glycan anchor biosynthesis class Q): IAGP from ClinVar PMID:16199547
- CFTR (CF transmembrane conductance regulator): IAGP from ClinVar PMID:10639207
- EFEMP1 (EGF-like fibulin extracellular matrix protein 1): IAGP from ClinVar PMID:28492532
- AFF4 (ALF transcription elongation factor 4): IAGP from ClinVar PMID:25730767

Identifier: DOID:8445
Synonyms: familial intestinal malrotation; intestine volvulus; twist of intestine, bowel, or colon; volvulus; volvulus of midgut
Parent terms: is a intestinal obstruction; is a Torsion Abnormality; is a Digestive System Abnormalities
